Phenotype: Anomalous origin of the left common carotid artery from the brachiocephalic artery
Species: Homo sapiens
Database: Human Phenotype Ontology gene annotations
Description: The left common carotid artery normally originates from the aortic arch. This term refers to an origin of this artery from the brachiocephalic artery.
Identifier: HP:0031635
Synonyms: Anomalous origin of the left common carotid artery from the brachiocephalic trunk
Parent terms: is a Abnormal common carotid artery morphology

Genes with this phenotype in their diseases (1):
- PLXND1 (plexin D1): Common arterial trunk (ORPHA:3384, very rare)
